# GO0030073 insulin secretion

Organism: Rattus norvegicus
Source: miEAA, miRWalk GO mature

microRNAs (8):
rno-miR-124-3p, rno-miR-144-3p, rno-miR-190a-5p, rno-miR-30a-5p, rno-miR-30c-5p, rno-miR-328a-3p, rno-miR-338-3p, rno-miR-383-5p
